Organism: Drosophila melanogaster
Source: Alliance of Genome Resources curated wild-type expression

Genes expressed here (2):
- p120ctn (p120 catenin): (embryonic stage, immunohistochemistry) PMID:12551951
- scrib (scribble): (embryonic stage 16, immunohistochemistry) PMID:11578873; (embryonic stage 15, immunohistochemistry) PMID:11578873

Further genes annotated to more specific terms (288):
acj6, Act5C, Agps, alpha-Spec, amon, AnxB10, Aplip1, ara, ase, Atat, Atet, B-H1, B-H2, babos, bero, bi, BicD, Bili, Blimp-1, boly, bowl, bru3, brwl, bsk, Bug22,
Cad74A, Cam, CanB, cato, caup, Cbp53E, CenG1A, CG10064, CG10413, CG10702, CG10804, CG10958, CG11041, CG11275, CG1136, CG11426, CG12869, CG12911, CG13043, CG13203, CG13305, CG13318, CG13362, CG13532, CG13643,
CG13893, CG13928, CG14042, CG14186, CG14253, CG14762, CG14866, CG14868, CG14883, CG14968, CG15097, CG15544, CG16789, CG16798, CG16984, CG17124, CG17549, CG17572, CG17724, CG18675, CG1910, CG2150, CG2818, CG30116, CG30271,
CG3085, CG31036, CG31088, CG31676, CG3184, CG31872, CG3191, CG32006, CG32037, CG32052, CG32137, CG32354, CG3257, CG33178, CG3618, CG3703, CG4133, CG43066, CG43394, CG45075, CG45105, CG45263, CG5196, CG5359, CG5435,
CG5446, CG5455, CG5966, CG6329, CG6569, CG6765, CG6847, CG6980, CG8303, CG8568, CG9008, CG9135, CG9717, chas, ChAT, chinmo, chn, ChT, comm, comm2, comt, Cp110, Cph, cpo, Cpr12A,
Cpr62Bb, CRMP, ct, Ctns, CycA, Cyp6a13, cyr, dap, Dap160, dco, DCX-EMAP, Desat1, Dgk, Dll, Dnaaf5, Dnaaf6, dnd, dpn, dpr1, dpr12, Dus2, Dyrk2, e, E(spl)m2-BFM, E(spl)mbeta-HLH,
E5, Efhc1.2, Esp, Ets65A, eyg, eys, Flo1, fng, for, ft, FucT6, Galphaq, Gapdh1, Gbeta13F, Gbeta5, Gcat, Gdi, geminin, Gfrl, Gsc, GstD1, gt, Hs3st-A, Hsp67Bc, Hsp83,
igl, ihog, ImpE2, ImpL2, inaE, Ir25a, Ir93a, jef, Jupiter, kat-60L1, Klc, Klp61F, Klp67A, Klp68D, kn, knrl, Kr, Kr-h1, kraken, ktub, l(3)neo38, lbl, lbm, link, Lkr,
loco, lola, loqs, lov, Meltrin, mid, mir-279, mira, mspo, Msr-110, Myo61F, Naam, nAChRbeta3, Ndae1, nerfin-1, ninaC, nmo, nompA, Nrg, nrv3, NtR, nudC, nw, nyo, Octbeta1R,
Optix, pdm2, peb, Phk-3, Pif1A, pot, Poxn, ppk, pros, Pxn, qtc, Rab2, Rab3, rau, Reg-5, repo, Rfx, Rop, Rsph3, ru, santa-maria, Scgalpha, scrt, Sema5c, sgl,
shg, sick, Skel, slow, slp1, sna, sosie, Sox15, SP555, spi, spir, stan, sti, Su(H), Sulf1, Swim, Syt4, Tektin-A, Tektin-C, tgo, tipE, tmod, Tmtc3, toc, toe,
TP53INP, Traf4, Tsp42Ea, Tsp42Ef, TTLL5, twi, twz, Ude, ush, wg, Wnt4, yellow-b, Zn72D

Structure: embryonic sensory system
Sensory system of the embryo.
Identifier: FBbt:00005827
Parent terms: is a multicellular structure; part of presumptive embryonic/larval peripheral nervous system
Child terms with annotated genes: embryonic head sensory system (288)
